SPRR2B (Homo sapiens): relations recorded in curated interaction databases

SPRR2B interacts with ADAR (IntAct) [PMID 22810585]; EGFR (BioGRID) [PMID 36736316]; PRNP (BioGRID) [PMID 36543142]; PTK6 (BioGRID) [PMID 36736316]; USP7 (BioGRID) [PMID 29581288].